DNAJA2 (Homo sapiens): relations recorded in MSigDB transcription factor motif sets

DNAJA2 has its expression controlled by AR; ELF1; ELK1; ESRRA; ETS1; ETS2; HLF; HNF4A; HOXA4; LEF1; NFIL3; NR2F2; NR3C1; PGR; PITX2; PPARA [PMID 19710929]; PPARG; SF1; SOX9; STAT1; STAT6.